hedgehog receptor activity
Bos taurus, Gene Ontology annotations

Combining with a member of the hedgehog protein family and transmitting the signal across the membrane to initiate a change in cell activity.

Identifier: GO:0008158
Synonyms: patched activity
Parent terms: is a transmembrane signaling receptor activity
Aspect: molecular function
Evidence codes: IDA direct assay; IEA electronic annotation

Genes annotated directly (3):
- B9D1 (B9 domain containing 1): enables, IEA
- PTCH1 (patched 1): enables, IDA PMID:24990743; IEA
- PTCH2 (patched 2): enables, IEA
